# KANSL1-AS1

Organism: Homo sapiens
Source: Enrichr library lncHUB lncRNA Co-Expression
Set type: genes whose expression correlates most with the named gene across public RNA-seq samples
Resource: https://amp.pharm.mssm.edu/lnchub/

Genes (100):
ABHD14A, ABHD14B, ACBD4, ACOT13, ALKBH7, ANTKMT, ARL6IP4, ATP5F1D, ATP5IF1, ATP5PD, BLOC1S1, C10orf143, C1orf50, CCDC142, CCS, CDPF1, CHCHD10, CHCHD5, CHMP6, COX5B, CZIB, DGCR6L, DHRS12, DNAJC30, DNAJC4,
DPM3, ECI1, EIF4EBP3, ELOB, EMC6, ENDOG, FAU, FMC1, GPX4, HEXIM2, HINT2, HSD17B8, IDNK, IFT43, LIME1, LRMDA, MED11, METTL23, METTL26, MGMT, MICOS13, MRPL23, MRPL27, MRPL38, MRPL40,
MRPL53, MRPL54, MRPL57, MSRB2, MYL5, NAA38, NDUFA1, NDUFA13, NDUFA2, NDUFA3, NDUFA7, NDUFAF3, NDUFAF8, NDUFB1, NDUFB10, NDUFB7, NDUFS8, NSMCE1, NT5C, OCEL1, OXLD1, PET100, PEX11G, PEX39, PHPT1,
POLR2J, PPP1R35, RILP, RNASEK-C17orf49, SCAND1, SCRN2, SGF29, SLC25A11, SMDT1, SMIM26, SPAG7, STX8, SURF1, TMEM219, TMEM223, TMEM256, TMEM42, TRAPPC1, TRPT1, TZMP1, USE1, ZFAND2B, ZMAT5, ZNF688, ZNHIT1
